# Posterior limiting nucleus of the thalamus

Organism: Mus musculus
Source: Enrichr library Allen Brain Atlas
Set type: genes expressed above or below the brain average in a brain structure
Resource: http://www.brain-map.org/

Up-regulated or higher (301):
Grp Actl9 Adamts14 Adamts19 Adap2 Adarb1 Adgrf5 Adra2b Agfg1 Amn Amotl1 Angptl2 Apbb1ip Apoa1 Aspg Atad5 Atm Atp2c1 Atpaf1 Atxn1 Avil Barx1 Bpifb3 Bri3bp Btbd6
C18ORF21 C1ORF185 C1ORF68 C1ql2 C21ORF91 C2cd3 C4ORF51 C6ORF120 C6ORF201 C9ORF152 Cachd1 Cacna1g Cacnb2 Calcb Calcr Camsap1 Cavin4 Cbln2 Ccdc110 Ccdc136 Ccdc60 Cd300a Cd300lg Cd93 Cdk1
Cdon Cenatac Cenpp Chdh Chrna4 Chst11 Chsy1 Clec11a Clec14a Clmn Clptm1l Cnot10 Col24a1 Cpne7 Csrp1 Cst8 Gip Ctla4 Cxcl5 Dbf4 Ddx4 Depdc1b Cit Dmrt1 Dusp12
E2f2 Ehf Elf2 Emx1 Entpd1 Ero1b Fam20c Fam76b Fbxl21 Fgd5 Fzd1 Gabra4 Gabrd Galk2 Galr3 Gata3 Gbp6 Gbx2 Rgs16 Ggps1 Ghdc Gjb3 Gjc1 Gpha2 Gpr12
Grid2ip Grxcr1 Gtf2h4 Gtsf1l Gucy2c Has2 Hepacam Hes3 Hoxb8 Hsf2bp Ifrd2 Ift57 Il10 Il12a Il13 Il18r1 Il1f10 Il20rb Il5 Il9r Inpp4b Irag1 Irak3 Kcnc2 KIAA1804
Kirrel1 Klhl25 Krt16 Krt79 Lama1 Lbr Lca5l Lilra5 Lipi Lipm Lrfn3 Lrrtm1 Lrtm2 Lsamp Map3k14 Mef2a Mepe Mex3d Mical2 Mov10 Myo15a Ncaph Nck1 Nek11 Nell1
Nfe2l3 Nlrp2 Nlrp4e Nme4 Nr4a2 Ntng1 Nts Nup210l Oaz3 Opn1sw Opn3 Oprd1 Or4k2 Or4q3 Or52i2 Otop3 Pakap Pcolce2 Pcsk4 Pdp1 Phex Phf12 Phldb1 Pign Pkp2
Plb1 Plcb4 Plec Plekha4 Plekhb1 Plekhg1 Pllp Pms1 Pnck Pou4f3 Ppp1r27 Ppp2r5d Prkcd Prmt7 Ptger4 Ptges3l Pthlh Ptpn3 Ptpn4 Rab37 Rab38 Rasgrp4 Rbms3 Rcn3 Reep2
Reep4 Rgr Rgs8 Rhbdl2 Ribc1 Rims3 Rnase10 Rnase12 Rnase9 Rnaseh2b Rnf19a Rnf220 Rpgr Rpl21 Rpp25 Rrad Rundc3b S100a3 S1pr2 Samd4 Samd5 Scand1 Scg2 Scube2 Sdhaf2
Sema3f Septin10 Sfmbt2 Sftpd Sh3d19 Shisa9 Shisal1 Sin3a Sipa1l3 Slc12a8 Slc16a11 Slc22a2 SLC22A25 Slc23a2 Slc25a13 Slc29a1 Slc35d3 Slc6a3 SLCO1B3 Slitrk6 Smcr8 Sorcs2 Spats1 Spats2l Srgap1
Stag3 Stmn4 Stxbp6 Sugt1 Syt9 Tafa4 Tanc1 Tbc1d22a Tcf7l1 Tcf7l2 Tgfbr1 Th Thap7 Thoc1 Tiprl Tlr3 Tmc5 Tmem132c Tmem212 Tmem45b Tmem82 Tnnt1 Tor1b Tpd52l1 Tshb
Tspo2 Txk Tyrp1 Ube2i Ubxn2a Ugt1a1 Utp11 Uxt Vamp7 Vangl1 Vash2 Vps18 Blm Vwce Vwde Wfdc1 Wnt1 Xylt2 Ybey Zbtb6 Zdhhc12 Zdhhc22 Zfp422 Zfp804a Zmat4
ZNF416

Down-regulated or lower (300):
Abhd2, Abt1, Adam17, Adamtsl2, Agmo, Akr1b1, Akr1d1, Aldh1b1, Alkbh3, Alpk2, Anks3, Aox1, Arl6, Asb14, Atg7, Avl9, Avpr1a, B3galt1, B3gat3, B3gnt7, Bbox1, Bicc1, Birc3, Birc5, Boc,
Bpi, Brip1, Bsdc1, Btf3l4, Btg1, Btg3, Bysl, C15ORF27, C16ORF54, C16ORF86, C17ORF74, C1ORF115, C20ORF196, C20ORF96, C8ORF37, Casc3, Catsper3, Ccdc122, Ccdc83, Ccdc97, Cd180, Cd209a, Cd300lf, Cd79a, Cdc73,
Cep55, Cetn3, Cfap100, Cfap68, Chaf1b, Clec12a, Cln3, Cnga4, Cnn1, Col4a2, Copz1, Crybg2, Ctdp1, Cul4b, Cxcl10, Cxcr4, CXORF23, Cyb5rl, Cyp24a1, CYP2C18, Cyp2u1, Cyyr1, Dand5, Dars2, Dennd2c,
Dguok, Dip2c, Dnase1l1, Dram1, Dusp4, Ebi3, Ebna1bp2, Ebpl, Edem1, Eid2b, Ephx1, Ern1, Evx1, Exoc5, Exosc4, Fam76a, Fam81b, Fastkd5, Fcf1, Fdft1, Fosl1, Fsd2, Fut4, Galc, Galnt2,
Gask1a, Gemin5, Gfra3, Gimap4, Gipc2, Gml, Golga5, Gpr179, Gpr45, Greb1l, Grem1, Gucy1b1, Gucy2d, H1f3, H2ac15, Hacd1, Hacl1, Hck, Hectd3, Hipk3, HIST1H2BI, Hmbs, Hoxb1, Hoxb6, Hpcal1,
Hsd17b14, Hsf2, Hspa13, Ifit1, Igf1, Itfg2, Itga10, Jaml, Kctd20, Kdm5d, Kdm6a, KIAA0101, Klk4, Klkb1, Kpna7, Krtcap2, Lair1, Lin7c, Lin9, Liph, Lrit1, Lrrc58, Lrrc8a, Lrrc8d, Lsm10,
Lsm3, Lsp1, Map3k8, Marco, Mars2, Mesd, Mettl9, Mfsd12, Mier2, Mgat2, Morn1, Mospd2, Mrps23, Msi1, Msl3, Myl1, Myof, Nagk, Nanos2, Ndufa7, Ndufaf2, Notch4, Noxo1, Npr3, Nubp2,
Odf2l, Or1d2, Pak1ip1, Pak6, Panx1, Pag1, Pawr, Pigf, Pgr, Pilrb1, Plaat1, Plekhf2, Pmepa1, Pold1, Rbp7, Ppih, Psmd8, Pspn, Ptgr1, Pudp, Qtgal, Ramp2, Rbpms2, Rcor2, Rev3l,
Rfxank, Rgsl1, Rhbdf1, Rhoc, Rhof, Rida, Riok1, Ripk3, Rln1, Rnf186, Rnf19b, Rnf41, Ros1, Rpap1, Rpl30, Rpl35, Rpl3l, Rps10, Rps17, RSPH3, Sardh, Scpep1, Sec61b, Selp, Serpinf2,
Sh2d7, Shmt1, Skap1, Slamf9, Slc16a9, Rfc1, Slc24a4, Slc25a32, Slc33a1, Slc35f4, Slc38a7, Slc47a1, Slc61a1, Slc67a2, Slc7a13, Slc7a5, Snap29, Snrnp35, Socs3, Sp8, Spata7, Specc1l, Spef1, Srd5a3, Ss18,
Ssbp3, Ssu72, St8sia4, Stag2, Stard3nl, Stk38l, Suox, Surf4, Sycn, Tada2b, Tapbpl, Tas2r138, Tbx3, Thumpd2, Tlx2, Tm7sf2, Tmc3, Tmem121, TNFRSF10A, Ttc24, Tubgcp6, Txndc12, Tyw3, Ubl4a, Upf2,
Utrn, Vangl2, Vdr, Veph1, Vhl, Vkorc1, Wnt16, Wwp2, Xirp2, Xkr5, Xkr9, Xpc, Xrra1, Ybx2, Zbtb24, Zcchc3, Zfc3h1, Zfp36l2, Zfp652, Zfp787, Zfp879, ZNF408, ZNF623, ZNF799, Zw10
